Organism: Homo sapiens
Source: Harmonizome dataset DISEASES Text-mining Gene-Disease Association Evidence Scores 2025
Set type: disease
Association: gene-disease associations from automated text-mining of biomedical literature
Measurement: association by text-mining

Genes (21):
SEMG1, BOLA1, IFIT5, GPLD1, YME1L1, ZAN, CXCL8, RPL22, DEFB114, IL6, DR1, TEKT1, IL1B, SPAG11B, GTPBP1, PTGES, CD300LB, TNF, KLK3, TLR4, SV2A

Set: Vesiculitis
